melanin biosynthetic process (GO:0042438)
Mus musculus, miEAA, GO Annotations indirect mature

microRNAs (33):
mmu-miR-105 mmu-miR-1195 mmu-miR-141-3p mmu-miR-150-5p mmu-miR-15a-5p mmu-miR-181a-5p mmu-miR-185-5p mmu-miR-1964-5p mmu-miR-1971 mmu-miR-1981-5p mmu-miR-200a-3p mmu-miR-24-3p mmu-miR-291a-3p mmu-miR-294-3p mmu-miR-295-3p mmu-miR-302a-3p mmu-miR-302b-3p mmu-miR-302d-3p mmu-miR-3089-5p mmu-miR-3106-5p mmu-miR-3110-5p mmu-miR-340-5p mmu-miR-3473a mmu-miR-5125 mmu-miR-5127
mmu-miR-546 mmu-miR-664-3p mmu-miR-679-5p mmu-miR-713 mmu-miR-741-3p mmu-miR-758-3p mmu-miR-882 mmu-miR-9-5p
